GO term: preribosome
Species: Xenopus laevis
Database: Gene Ontology annotations
Description: Any complex of pre-rRNAs, ribosomal proteins, and associated proteins formed during ribosome biogenesis.
Identifier: GO:0030684
Parent terms: is a ribonucleoprotein complex
Child terms with annotated genes: 90S preribosome (8); preribosome, large subunit precursor (5); preribosome, small subunit precursor (4); small-subunit processome (27)
Aspect: cellular component
Evidence codes: IEA electronic annotation

Genes annotated directly (1):
- nsa2.L (NSA2, ribosome biogenesis homolog L homeolog): part of, IEA

Further genes annotated to more specific terms (39):
rps27.S, wdr36.L, utp23.L, pno1.L, utp11.L, wdr36.S, bop1.S, wdr75.L, ngdn.L, utp4.L, utp15.L, pes1.L, rps24.L, bop1.L, ftsj3.L, bms1.L, rrp1b.S, rrp1b.L, snu13.S, rps3a.L, nol6.L, nop58.S, rps8.S, pes1.S, utp14a.L,
fcf1.S, wdr12.S, mphosph10.L, nop14.L, utp4.S, rps6.S, nop56.L, nop58.L, imp4.S, tbl3.L, rps3a.S, fcf1.L, fbl.S, slx9.L
